Organism: Homo sapiens
Source: ChEA3 tissue library, skin
Content: genes co-expressed with the factor in samples of this tissue

Co-expressed genes (300):
NEUROG2, EN2, NCAN, CRB2, POU3F2, SOX3, APC2, SOX1, POU3F4, GBX2, DPYSL5, SEMA5B, TMEM151B, KLHDC8A, RP11-216N14.5, PRTG, CNTFR, CTNND2, NES, LRRC4B, IGDCC3, EFCC1, CPNE4, CELF3, PCDH19,
RFX4, SMOC1, IGFBPL1, LRRC55, CNPY1, GSX1, DPYSL4, SPSB4, BTBD17, PEG10, HNRNPUP1, TTYH1, ST8SIA2, ILDR2, POU3F3, MARCKSL1, LRRTM3, CKB, NXPH1, NKAIN4, KCNC1, ST6GALNAC5, CACNG4, TOX3, TUBA1A,
CTXN1, RHBDL3, PCDH8, BRSK2, SOX11, COL2A1, BASP1P1, DTX4, TMEM121B, PTPRZ1, EPCIP, MACROH2A2, TRAPPC13P1, PLCH1, CCDC177, TAAR3P, DCC, KCNQ2, PAX5, LY6H, PREX1, SHD, FIGNL2, CRMP1, WSCD1,
CTC-398G3.6, CACNG7, RP1-161N10.1, TMEM200C, PCDH15, RP11-364B14.3, SEPTIN3, MSI1, RGMA, KCNH8, EFNA2, PTPRD, MMD2, GAP43, STMN3, APLP1, FGFBP3, GREB1, TUBB2B, SOX21, MEX3A, FXYD6, MTTP, GREB1L, TSPAN11,
TAGLN3, ZNF423, PTPRN2, DBX1, ZSCAN1, ZBTB12, B4GALNT4, PRDM12, GALP, GXYLT1P3, BSN, NRGN, UBE2SP1, ANKRD63, CRABP1, RPRML, MDK, NEFM, FAM171A2, NXPH2, BHLHE23, ZIC1, ILF3, DCAF12L2, CNIH2,
LGI2, SALL2, SNAI1P1, KISS1R, TSPAN18, LRIG1, LLGL1, ABTB2, LYPD1, PATZ1, MLC1, PTN, OR5AK4P, HMGN2P6, TTBK1, KLHL14, LPL, RP11-96L14.8, TMSB15A, PNMA2, MED15P8, LMNB1, PPM1E, SNX18P13, FOXP4,
NLGN3, MAPK10, MGAT3, CBX2, ADGRL2, NEFL, TRIM24, GRM3, KLHL25, DCHS1, ELFN1, PBX2, SORBS2, TENM3, HMGN2P3, RP11-341A11.3, TCF3, SLC8A3, NEUROG3, NECAB2, KIF1B, EWSR1, OR5AK2, NR5A1, ZNF48,
DOT1L, CADM4, MYH10, CRISPLD1, SMO, TIMELESS, PRR36, NXF4, SMARCB1, GDF1, TEAD2, SIPA1L2, CCAR2, SMARCA4, CALY, MAGI1, SNRPGP2, RP11-1221G12.2, SOX8, PSD, NASP, ARVCF, TUBB3, TRIM53CP, FAM222A,
TMEM198, HS6ST1, FREM1, CENPV, EN1, DDAH2, FYN, ASCL1, FOXD4L4, SOX2, PTOV1, IGF2BP1, PODXL2, MAGEL2, DYNLL2, CYTH2, PLPPR3, CPLX1, SALL1, SPRY2, HIC2, EFNB3, SHC3, PHF21B, HMGN2P15,
SMARCD1, RCOR2, MCM2, PLCG1, NEUROG1, RP11-434H6.2, OLIG1, PSPC1, LRRC4, NELL2, NKAIN1, SPINDOC, ISYNA1, CSPG5, MTCL3, FUS, SLC35F1, PGD, BCL9, FAM131B, MANEAL, FABP7, FAM201B, CDO1, RP11-424C20.2,
WDR6, EZH2, SNRNP200, FZD3, MCM7, TUBB2A, LIG1, DBN1, CYP4F24P, EHMT2, CAMKV, H2AX, MSI2, ABAT, PDZD4, DCAF15, NONO, ZNF428, SEC14L1, AC007326.9, DUX4L45, CKS1BP3, DIO3, CNN2P2, HRH3,
PTMS, HNRNPAB, CBARP, RCN2, RGS8, COTL1, APBA2, CPLX2, KCNJ4, SFPQ, KHSRP, TRIM48, ASB12, ACIN1, SF1, CERS1, SYNGAP1, USP11, OLFM3, SRRT, FBXL19, CDH2, PCDHGA3, MN1, PROM1

Transcription factor: SCRT1 (scratch family transcriptional repressor 1)
